# hemangioblast cell differentiation (GO:0060217)

Organism: Mus musculus
Source: miEAA, GO Annotations indirect mature

microRNAs (2):
- mmu-miR-126a-3p
- mmu-miR-126a-5p
